# P-body (GO:0000932)

Organism: Danio rerio
Source: FishEnrichr library GO Cellular Component 2018
Set type: genes annotated to a Gene Ontology cellular component

Genes (34):
- patl1 (PAT1 homolog 1, processing body mRNA decay factor)
- cnot7 (CCR4-NOT transcription complex, subunit 7)
- lin28ab (lin-28 RNA binding posttranscriptional regulator Ab)
- wtip (WT1 interacting protein)
- lsm4 (LSM4 homolog, U6 small nuclear RNA and mRNA degradation associated)
- lsm6 (LSM6 homolog, U6 small nuclear RNA and mRNA degradation associated)
- pan2 (poly(A) specific ribonuclease subunit PAN2)
- cnot3a (CCR4-NOT transcription complex, subunit 3a)
- pnrc2 (proline-rich nuclear receptor coactivator 2)
- polr2g (RNA polymerase II subunit G)
- samd4a (sterile alpha motif domain containing 4A)
- edc3 (enhancer of mRNA decapping 3 homolog (S. cerevisiae))
- dcp1a (decapping mRNA 1A)
- btbd2a (BTB domain containing 2a)
- polr2d (RNA polymerase II subunit D)
- si:ch211-103b1
- edc4 (enhancer of mRNA decapping 4)
- dis3l2 (DIS3 like 3'-5' exoribonuclease 2)
- cnot1 (CCR4-NOT transcription complex, subunit 1)
- lsm1 (LSM1, U6 small nuclear RNA associated)
- cnot2 (CCR4-NOT transcription complex, subunit 2)
- trim71 (tripartite motif containing 71, E3 ubiquitin protein ligase)
- pan3 (poly(A) specific ribonuclease subunit PAN3)
- cnot9 (CCR4-NOT transcription complex subunit 9)
- mov10b.2 (Mov10 RNA helicase b, tandem duplicate 2)
- dcp1b (decapping mRNA 1B)
- dcps (decapping enzyme, scavenger)
- ajuba (ajuba LIM protein)
- cnot3b (CCR4-NOT transcription complex, subunit 3b)
- lsm2 (LSM2 homolog, U6 small nuclear RNA and mRNA degradation associated)
- cnot8 (CCR4-NOT transcription complex, subunit 8)
- lsm3 (LSM3 homolog, U6 small nuclear RNA and mRNA degradation associated)
- limd1a (LIM domain containing 1a)
- dcp2 (decapping mRNA 2)
